paraplegia
Homo sapiens, DISEASES (Jensen lab), knowledge channel; confidence from 1 to 5

Severe or complete loss of motor function in the lower extremities and lower portions of the trunk. This condition is most often associated with SPINAL CORD DISEASES, although BRAIN DISEASES; PERIPHERAL NERVOUS SYSTEM DISEASES; NEUROMUSCULAR DISEASES; and MUSCULAR DISEASES may also cause bilateral leg weakness.

Identifier: DOID:607
Synonyms: ataxic paraplegia; Cerebral Paraplegia; Flaccid Paraplegia; lower paraplegia; Paralysis, Legs; Paralysis, Lower Extremities
Parent terms: is a central nervous system disease; is a Paralysis
Child terms with annotated genes: hereditary spastic paraplegia (74)

Genes annotated directly: confidence 4, UniProtKB-KW (60):
PNPLA6, UBAP1, CPT1C, HPDL, MARS1, MAG, IBA57, NT5C2, NIPA1, AP4S1, ABHD16A, AMPD2, KIF5A, FICD, SELENOI, SPAST, ALDH18A1, CAPN1, GJC2, ERLIN2, FARS2, RNF170, KIF1A, HACE1, NFU1,
GBA2, SLC33A1, ARL6IP1, AP4B1, PI4KA, ENTPD1, AP5Z1, AP4M1, HSPD1, ATP5MC3, MTRFR, ZFYVE27, RTN2, VPS37A, KLC2, SPTAN1, AMFR, UCHL1, CYP2U1, TMEM63C, B4GALNT1, PCYT2, ATP13A2, SPG21, TFG,
C19orf12, KIDINS220, KPNA3, DDHD2, DDHD1, DSTYK, ERLIN1, AP4E1, SPTSSA, REEP2

Genes annotated directly: confidence 5, MedlinePlus | confidence 4, UniProtKB-KW (13):
ATL1, BSCL2, CYP7B1, FA2H, L1CAM, PLP1, REEP1, SPART, SPG11, SPG7, TECPR2, WASHC5, ZFYVE26

Further genes annotated to more specific terms (1):
- OPA3 (outer mitochondrial membrane lipid metabolism regulator OPA3)
